Organism: Gallus gallus
Source: Gene Ontology annotations
Aspect: molecular function
Evidence codes: IEA electronic annotation

Genes annotated directly (1):
- EP300 (E1A binding protein p300): enables, IEA

GO term: histone crotonyltransferase activity
Catalysis of the reaction: crotonyl-CoA + histone = CoA + crotonyl-histone.
Identifier: GO:0140068
Parent terms: is a peptide crotonyltransferase activity; is a histone modifying activity
